Disease: pustule
Species: Homo sapiens
Database: DisGeNET, all sources
UMLS: C0241157
Class: Finding

Score 0.1 to 0.3 (18):
- CTSC (cathepsin C)
- CTSB (cathepsin B)
- ECM1 (extracellular matrix protein 1)
- EGFR (epidermal growth factor receptor)
- IL1RN (interleukin 1 receptor antagonist)
- IL7 (interleukin 7)
- JAK3 (Janus kinase 3)
- ADAM17 (ADAM metallopeptidase domain 17)
- PSTPIP1 (proline-serine-threonine phosphatase interacting protein 1)
- LPIN2 (lipin 2)
- CIB1 (calcium and integrin binding 1)
- TMC6 (transmembrane channel like 6)
- IL17RA (interleukin 17 receptor A)
- IL36RN (interleukin 36 receptor antagonist)
- SLC39A4 (solute carrier family 39 member 4)
- CARD14 (caspase recruitment domain family member 14)
- TMC8 (transmembrane channel like 8)
- STING1 (stimulator of interferon response cGAMP interactor 1)
